LSG1 (Homo sapiens): relations recorded in curated interaction databases

LSG1 interacts with ALK (IntAct/BioGRID) [PMID 35384245]; ANAPC15 (BioGRID) [PMID 33961781]; ARL10 (BioGRID) [PMID 35844135]; ATP2A1 (BioGRID) [PMID 34079125]; B3GAT1 (BioGRID) [PMID 34079125]; BCAP31 (BioGRID) [PMID 34079125]; BIRC3 (BioGRID) [PMID 30948266]; CANX (IntAct/BioGRID) [PMID 29568061]; CASP8 (IntAct) [PMID 34591642]; CFAP141 (BioGRID) [PMID 33961781]; CFTR (IntAct) [PMID 36012204]; CGAS (BioGRID) [PMID 30471916]; CKAP4 (BioGRID) [PMID 34079125]; CLEC4D (BioGRID) [PMID 34709727]; CLEC4E (BioGRID) [PMID 34709727]; COL8A1 (BioGRID) [PMID 33961781]; CXADR (BioGRID) [PMID 34079125]; DDRGK1 (BioGRID) [PMID 32807901]; DEGS1 (BioGRID) [PMID 26186194]; DERL1 (BioGRID) [PMID 34079125]; DISC1 (IntAct/BioGRID) [PMID 29961565]; DNAJC1 (BioGRID) [PMID 33957083]; DNAJC14 (BioGRID) [PMID 33957083]; DNAJC15 (BioGRID) [PMID 33957083]; DNAJC16 (BioGRID) [PMID 33957083].
LSG1 interacts with DNAJC19 (BioGRID) [PMID 33957083]; DNAJC2 (BioGRID) [PMID 33957083]; DNAJC25 (BioGRID) [PMID 33957083]; DNAJC30 (BioGRID) [PMID 33957083]; DOT1L (BioGRID) [PMID 35850772]; DRG1 (BioGRID) [PMID 35271311]; EFTUD2 (BioGRID) [PMID 28515276]; EGLN3 (BioGRID) [PMID 26972000]; EHHADH (BioGRID) [PMID 33961781]; EIF3E (IntAct/BioGRID) [PMID 26496610]; EIF6 (BioGRID) [PMID 34079125]; ELOVL5 (BioGRID) [PMID 34079125]; EMD (BioGRID) [PMID 34079125]; EP300 (BioGRID) [PMID 33742100]; EPHA8 (IntAct/BioGRID) [PMID 35384245]; ESR1 (IntAct/BioGRID) [PMID 31527615]; ESR2 (BioGRID) [PMID 29509190]; FBL (BioGRID) [PMID 34079125]; FGFR1 (IntAct/BioGRID) [PMID 35384245]; FGL1 (IntAct/BioGRID) [PMID 26186194, 28514442, 33961781]; FIS1 (BioGRID) [PMID 32877691]; FKBP8 (BioGRID) [PMID 32877691]; FMR1 (IntAct) [PMID 32525608]; FURIN (BioGRID) [PMID 34709727]; GAGE2D (BioGRID) [PMID 33961781].
LSG1 interacts with GAGE8 (BioGRID) [PMID 33961781]; GJD3 (BioGRID) [PMID 34079125]; GSK3A (BioGRID) [PMID 36779422]; GSK3B (BioGRID) [PMID 36779422]; H2BC10 (BioGRID) [PMID 34079125]; H2BC4 (BioGRID) [PMID 34079125]; H2BC6 (BioGRID) [PMID 34079125]; H2BC7 (BioGRID) [PMID 34079125]; H2BC8 (BioGRID) [PMID 34079125]; HDLBP (BioGRID) [PMID 36244648]; HMGB2 (BioGRID) [PMID 35271311]; HNF1A (BIND) [PMID 14988562]; HNF4A (BIND) [PMID 14988562]; HSD17B11 (BioGRID) [PMID 34079125]; HSD3B7 (BioGRID) [PMID 34079125]; HTRA2 (IntAct/BioGRID) [PMID 31617661]; IMMP2L (IntAct/BioGRID) [PMID 31617661]; JUN (IntAct) [PMID 25609649]; KRT8 (IntAct/BioGRID) [PMID 30021884]; LINC02910 (BioGRID) [PMID 33961781]; LMAN1 (BioGRID) [PMID 34079125]; LMNA (IntAct/BioGRID) [PMID 29568061, 32344865, 34079125]; LMNB1 (BioGRID) [PMID 34079125]; LNPK (BioGRID) [PMID 34079125]; LRRC59 (BioGRID) [PMID 32788342, 34079125].
LSG1 interacts with MAFB (BioGRID) [PMID 31822558]; MEN1 (BioGRID) [PMID 35850772]; METAP2 (BioGRID) [PMID 35271311]; MOV10 (BioGRID) [PMID 22658674]; MYC (BioGRID) [PMID 29467282, 36424410]; NAA40 (BioGRID) [PMID 33916271]; NOP56 (IntAct/BioGRID) [PMID 26496610]; NRP1 (BioGRID) [PMID 34709727]; NTRK1 (BioGRID) [PMID 25921289]; NTRK3 (IntAct/BioGRID) [PMID 35384245]; NUP155 (BioGRID) [PMID 34079125]; NXF1 (BioGRID) [PMID 22658674]; ONECUT1 (BIND) [PMID 14988562]; OTULINL (BioGRID) [PMID 31056421]; PANX1 (BioGRID) [PMID 34079125]; PLEKHA4 (BioGRID) [PMID 31091453]; PLGRKT (IntAct) [PMID 29568061]; PLPPR1 (IntAct/BioGRID) [PMID 26186194, 28514442]; PRKN (BioGRID) [PMID 33305682, 35509820]; PSENEN (BioGRID) [PMID 33961781]; PSPC1 (BioGRID) [PMID 35271311]; PTPN1 (BioGRID) [PMID 32877691]; PTRH2 (BioGRID) [PMID 29568061]; PXMP2 (BioGRID) [PMID 34079125]; PYHIN1 (BioGRID) [PMID 28077445].
LSG1 interacts with RAB5A (BioGRID) [PMID 34079125]; RAB9A (BioGRID) [PMID 34079125]; RAF1 (BioGRID) [PMID 36244648]; RBM8A (BioGRID) [PMID 35271311]; REEP5 (BioGRID) [PMID 34079125]; RHBDD1 (BioGRID) [PMID 31177093]; RHBDF2 (BioGRID) [PMID 31177093]; RHOA (BioGRID) [PMID 31871319]; RHOC (BioGRID) [PMID 31871319]; RHOD (BioGRID) [PMID 31871319]; RHOG (BioGRID) [PMID 31871319]; RHOT2 (BioGRID) [PMID 32877691]; RNF4 (BioGRID) [PMID 29180619]; ROR2 (IntAct/BioGRID) [PMID 35384245]; RPL10 (IntAct/BioGRID) [PMID 26496610]; RPL11 (BioGRID) [PMID 35271311]; RPL19 (BioGRID) [PMID 35271311]; RPL4 (BioGRID) [PMID 35271311]; RPL5 (BioGRID) [PMID 35271311]; RPN1 (BioGRID) [PMID 34079125]; RPN2 (BioGRID) [PMID 34079125]; RPS16 (BioGRID) [PMID 35271311]; SEC61B (BioGRID) [PMID 34079125]; SEC62 (BioGRID) [PMID 34079125]; SEC63 (BioGRID) [PMID 33957083].
LSG1 interacts with SIRT6 (BioGRID) [PMID 34244565]; SLC25A46 (BioGRID) [PMID 32877691]; SLC39A1 (BioGRID) [PMID 26186194]; SNRNP70 (BioGRID) [PMID 29802200]; SP110 (BioGRID) [PMID 31753913]; SPARC (IntAct/BioGRID) [PMID 30021884]; SPCS1 (BioGRID) [PMID 33961781]; SRP19 (BioGRID) [PMID 35271311]; SRP68 (BioGRID) [PMID 35271311]; SRP72 (BioGRID) [PMID 35271311]; SRP9 (BioGRID) [PMID 35271311]; SSR1 (BioGRID) [PMID 34079125]; ST7 (BioGRID) [PMID 29395067]; STAU1 (BioGRID) [PMID 36232890]; STIM1 (BioGRID) [PMID 34079125]; STX4 (BioGRID) [PMID 34079125]; STX7 (BioGRID) [PMID 34079125]; SYVN1 (BioGRID) [PMID 31056421]; TIPARP (BioGRID) [PMID 35439318]; TMEM216 (IntAct/BioGRID) [PMID 26638075]; TMPO (BioGRID) [PMID 34079125]; TMPRSS11B (BioGRID) [PMID 34709727]; TMPRSS2 (BioGRID) [PMID 34709727]; TMT1A (BioGRID) [PMID 34079125]; TOMM20 (IntAct/BioGRID) [PMID 29568061].
LSG1 interacts with TOP2A (BioGRID) [PMID 35271311]; TP53 (IntAct/BioGRID) [PMID 34591612]; TPT1 (BioGRID) [PMID 35271311]; TRIM67 (BioGRID) [PMID 36215168]; TTC29 (IntAct/BioGRID) [PMID 26186194, 28514442]; TUBA8 (BioGRID) [PMID 33961781]; UQCR11 (BioGRID) [PMID 33961781]; VAPA (IntAct/BioGRID) [PMID 26496610, 28514442, 33961781, 35271311]; VAPB (IntAct/BioGRID) [PMID 26186194, 28514442, 33961781, 35271311]; VIRMA (BioGRID) [PMID 29507755]; VPS18 (BioGRID) [PMID 35271311]; VPS33B (BioGRID) [PMID 29778605]; YWHAH (IntAct/BioGRID) [PMID 36931259]; ZNF622 (BioGRID) [PMID 24778252]; ZRANB1 (BioGRID) [PMID 35944360].